# Asymmetric Diabetic Proximal Motor Neuropathy

Organism: Homo sapiens
Source: Enrichr library DisGeNET
Set type: genes associated with a disease
Resource: https://www.disgenet.org

Genes (14):
CASP3, CAT, CHRM2, GRM5, HGF, INSR, LEPR, MME, MMP2, MMP9, NTF3, SGK1, TGFB1, TLR4
